cytoplasmic vesicle (GO:0031410)
Caenorhabditis elegans, WormEnrichr library GO Cellular Component GeneRIF Predicted zscore

Set type: genes predicted for the term from their co-expression with genes already linked to it

Genes (200):
pde-3, jnk-1, hda-4, glt-4, syd-1, unc-64, C34F6.10, unc-73, ilcr-1, sipa-1, lgc-56, Y54G2A.26, unc-103, nlp-14, grk-2, dmsr-1, marc-5, lin-59, nep-21, Y64G10A.7, rpm-1, unc-80, ceh-18, rbc-1, pitp-1,
nep-26, C26D10.6, tpa-1, dkf-2, slo-2, prhg-1, rpy-1, tax-6, cdka-1, F32B5.7, C03H5.6, lec-3, T13H5.1, T04C9.1, egl-19, plc-1, cpna-5, mca-3, glc-3, dop-2, ZK265.7, unc-36, egl-10, mgl-3, mec-1,
cab-1, unc-53, eat-4, exp-2, bam-2, abts-3, nrx-1, ncx-4, mpz-1, unc-18, unc-43, mgl-2, pdfr-1, frm-3, rig-6, nrsn-1, ckr-2, DH11.5, amt-3, zfh-2, nhr-88, F54G2.1, aat-5, sad-1, arcp-1,
gpcp-1, tbc-8, ncr-1, daf-5, pde-4, nep-11, B0198.3, sul-2, K05F1.6, inx-1, T23F2.2, egl-2, xbx-5, F21D12.3, dgk-1, unc-7, aex-3, kin-29, cfi-1, H10E21.5, lfi-1, T28D6.5, bug-1, tmc-1, ptp-3,
dmsr-8, gbb-1, F28E10.1, mig-39, clh-2, lin-14, kin-2, shl-1, T12A7.2, unc-44, pll-1, lev-10, unc-104, dop-5, unc-2, klp-4, cdh-1, mef-2, unc-49, trk-1, saeg-1, nca-2, plx-2, pghm-1, lgc-50,
ida-1, sma-9, tub-2, nep-2, clip-1, pde-6, seb-3, camt-1, ccb-1, lin-2, unc-77, slo-1, gar-2, ptp-1, ubc-17, unc-9, pkc-1, dnbp-1, unc-41, M02E1.1, gap-1, wdfy-3, qui-1, T28D6.4, spv-1,
lim-9, twk-39, ace-2, kcnl-1, ZC581.9, cest-19, max-1, gbb-2, unc-14, unc-16, rbf-1, fmil-1, twk-2, exc-7, zoo-1, kvs-3, F10E7.9, gpa-7, lgc-39, jph-1, unc-10, rhgf-1, kcc-2, rgs-6, dyn-1,
dlk-1, dgk-5, gfrl-1, tom-1, cha-1, H11E01.3, kin-1, olrn-1, unc-13, frm-8, dgk-3, rimb-1, akap-1, cla-1, trp-2, ptl-1, unc-79, jip-1, pde-1, unc-31, egl-8, mfsd-6, hif-1, madd-4, F28C1.3
